Relations of Homo sapiens REM1 in MSigDB transcription factor motif sets, through Pathway Commons

REM1 has its expression controlled by RFX1; SP1.